Organism: Homo sapiens
Source: Harmonizome dataset DGIdb Drug Targets 2026
Set type: drug
Association: protein-drug associations by data aggregation and curation
Measurement: association by data aggregation

Genes (16):
MAP2K1 RAF1 FGFR3 BRAF PTEN PIK3CA ALOX15 MAPK1 HPGD HSD17B10 MAPT VDR CYP1A2 CYP2D6 EHMT2 CYP3A4

Gene set: U0126
Link: https://dgidb.org/results?searchType=drug&searchTerms=U0126
